Organism: Homo sapiens
Source: CellMarker 2.0
Tissue: Rectum
Condition: normal

Marker genes (4):
- CD69 (CD69 molecule): experiment (PMID 33359089)
- CD9 (CD9 molecule): experiment (PMID 33359089)
- CPA3 (carboxypeptidase A3): experiment (PMID 33359089)
- KIT (KIT proto-oncogene, receptor tyrosine kinase): experiment (PMID 33359089)

Cell type: Mast cell, Rectum
Cell Ontology: CL:0000097
Papers: Single-Cell Transcriptional Survey of Ileal-Anal Pouch Immune Cells From Ulcerative Colitis Patients. Gastroenterology 2020 (PMID 33359089)
